Disease: bladder disease
Species: Drosophila melanogaster
Database: Alliance of Genome Resources disease annotations
Description: A urinary system disease that is located in the bladder.
Identifier: DOID:365
Synonyms: bladder diseases; urinary bladder disease; urinary bladder diseases
Parent terms: is a urinary system disease
Child terms with annotated genes: overactive bladder syndrome (3); bladder exstrophy (1); congenital megabladder (1); urinary schistosomiasis (1); bladder neck obstruction (8); cystitis (25); Urinary Bladder Neoplasm (121); cystinuria (12); vesicoureteral reflux (9)
Evidence codes: IEA electronic annotation

Associated genes (6):
- CG32271 (uncharacterized protein): implicated via orthology, IEA based on Elane (Rno)
- CG33159 (uncharacterized protein): implicated via orthology, IEA based on Elane (Rno)
- AIF (Apoptosis inducing factor): implicated via orthology, IEA based on Aifm1 (Rno)
- sphe (spheroide): implicated via orthology, IEA based on Elane (Rno)
- mAChR-A (muscarinic Acetylcholine Receptor, A-type): implicated via orthology, IEA based on CHRM3 (Hsa)
- VAChT (Vesicular acetylcholine transporter): marker via orthology, IEA based on Slc18a3 (Rno)

Further genes annotated to more specific terms (167):
14-3-3zeta, 5-HT2B, agt, AIMP3, Akt, alpha-Cat, Amacr, arm, Arp53D, ATPsynC, aurA, awd, Axn, babo, Bhmt, btl, CAH1, CAH7, CAH9, Cat, CatB, cd, Cdk1, Cdk2, Cdk4,
CG10621, CG10947, CG31704, CG7497, CG7560, CtsB, CycD, CycE, CycG, Cyp18a1, Cyp303a1, Cyp304a1, Cyp305a1, Cyp312a1, Cyp4ad1, cysu, dap, Dcp-1, Decay, Det, Dif, dl, Dop1R2, dpp, Drice,
E(z), E2f1, Egfr, Eno, GstT1, GstT2, GstT3, GstT4, Hex-C, Hex-t2, Hmbs, Hml, Hsc70-1, htl, inaC, InR, Jheh1, Jheh2, Jheh3, Kdm4A, Kdm4B, Kdm5, key, lok, lwr,
Mal-A1, Mal-A2, Mal-A3, Mal-A4, Mal-A5, Mal-A6, Mal-A7, Mal-A8, Mal-B1, Mal-B2, Med, Mkk4, Mlh1, mre11, Mrtf, Msh6, mt:Cyt-b, mt:ND2, mTor, Muc11A, Muc12Ea, Mvl, Myc, nAChRalpha3, nan,
Nct, Nos, Octbeta2R, Octbeta3R, p38a, p38b, p53, Pc, Phb1, Pkc53E, Pms2, polo, Pten, Pvr, Pxd, Ras64B, Ras85D, Rbf2, Rho1, Rlip, RnrS, robo1, robo3, Rrp1, run,
RunxA, RunxB, ry, sbm, SF2, Sf3b1, shf, sima, Sod1, Sod2, Sod3, Sox14, Sox15, SPARC, spel1, Spn28Dc, spo, spok, St1, St3, Stat92E, stg, sv, Tehao, Timp,
TkR99D, Tl, Toll-9, Top2, Trhn, TrpA1, Ts, Tsp, Tsp66E, Tsp96F, twe, Utx, Vhl, vn, Wnt2, Xpd, XRCC1
